# NONMMUG005411

Organism: Mus musculus
Source: miEAA, NPInter mature

microRNAs (2):
- mmu-miR-328-3p
- mmu-miR-6395
